Kinase: DAPK3 (death associated protein kinase 3)
Species: Homo sapiens
Database: KEA3, PhosphoSitePlus 2021 library
Content: substrates from PhosphoSitePlus

Substrates (10):
CDKN1A MYL9 BECN1 TP53 MYL12B CDC14A RPL13A DAPK3 MDM2 PPP1R14A
